Gene list: periodontium
Species: Homo sapiens
Database: Harmonizome dataset TISSUES Text-mining Tissue Protein Expression Evidence Scores
Description: The tissues that invest or help to invest and support the teeth, including the periodontal ligament, gingivae, cementum, and alveolar and supporting bone. (BRENDA Tissue and Enzyme Source Ontology, BTO_0001021)
Set type: tissue
Association: protein-tissue associations from automated text-mining of biomedical literature
Measurement: association by text-mining

Genes (718):
IL1B SERPINF2 ALPL ALPG ALPP IBSP TNFRSF11B HACD1 MMP1 SPP1 BGLAP MMP8 GIN1 TNFSF11 FN1 BMP2 RUNX2 CEMP1 AMELY AMELX TIMP1 IL6 IL1A CXCL8 MMP2
TNF CA9 ACP3 TGFB1 MMP3 MMP9 TLR2 CD79A SMARCA4 SMARCA2 PTGS2 FAM20A MMP13 MCM8 FGF2 TLR4 HEBP1 DEFB4A AMBN MUL1 PCNA BMP7 TIMP2 PDGFB SPARC
BGN SP7 DCN ICAM1 NOTCH1 ELANE FDCSP FGG CCN2 CD4 FMOD PLG FGF7 JUN HSPB7 CAMP CCL2 DEDD DSPP DEFB1 CALCA ASPN CRP MCAM CCL20
TAC1 MAPK8 LTF ALB CASP3 KRT14 SOS1 MMP14 IVL FBN1 TNC MPO LPO CTSK GUSB LYZ KRT4 PTH JMJD6 AMTN ELN CD68 KCNK6 TP53 FDPS
PHF20 CAT GDF5 CRCT1 CTSB C3P1 SDC1 CD44 IGF1 TNMD FBN2 SPON1 GOT1 DEFB103B GPI VCAN F8 SLC35F6 CCL13 FGF1 DEFB103A CTSG SERPINB2 RALA GOT2
NOD1 FOS PTGER4 KNG1 SEBOX IL4 IL17A CXCL10 ANXA5 ENAM HSPD1 VEGFA CDH1 TSPO BMP4 BSG VCL ANTXR2 SDC2 IL10 LUM COL1A1 KLK11 ACTB CD34
GDF7 MANEAL MGP COL1A2 ACTG1 OSM MMD S100A9 CTRL BMP6 FBLN5 COL17A1 SOD2 KRT5 CTSC ITGB1 S100A8 HBD ITGA2 NANOG CCL3 F2 PTGS1 KRT1 THY1
AKT1 KRT13 S100A4 POSTN TIMP3 HBA2 S100A7 NES IL1RN MSX2 KPNA5 HBA1 LY96 FGFR2 KRT8 KRT19 CACNA2D3 CD19 HMOX1 PRR4 MAPK3 HBB PLAU BAX CTSS
NFKBIL1 HMGB1 MFAP2 MAPK14 MRPS27 FLNA NT5M MGAM VWF SMAD2 MMP7 LRTM1 IL11 EDA LBP NGFR FLG CASP9 SFTA2 TGFB3 BMP3 DSG3 GJA1 NOD2 CCL5
C1QB NOG NPS GLT6D1 SERPINH1 CDC42EP2 INS CST4 TLR9 TIMP4 EPC2 EGFR PTHLH SCGB3A1 SDC4 SOST DKK1 KRT18 PTH1R NR1I2 TERT DEFA3 CASP8 PXN MYD88
CTSL CSN1S1 ITGA11 ITGB4 PTGES ADAM28 STATH PARP8 ENO2 MIR203A CA8 FBL DEFB104B ENPP1 FERMT1 TGFB2 MPZ CCR5 TUFT1 ARPP21 DEFB114 KRT20 PRSS21 RNPEP NGF
PLAT VCAM1 SLPI SERPINA1 FOXP3 CXCL12 DSG1 U2SURP KRT10 GAPDH ITGA6 MMP12 NUB1 ITGB6 DNTT P2RX7 KRT16 TNN PARP6 IGFBP5 CD83 DEFA4 SLURP1 FAM20C CHRNA4
MKI67 RHBDL2 HGF ITGA5 ITGA3 GFRAL PADI2 FBLL1 CSF2 PTGES3 CLDN15 SOX2 PLA2G1B NFKBIA F3 F2R MMP10 NPY MMP20 RCL1 ITGB3 H2AX UTP25 MIR146A LAMB2
TMCO1 DEFA1B OAZ1 LMBR1 LOX TLR6 VDR THUMPD2 MLANA EPRS1 DEFA1 PTGES2 ADSL LGALS1 COL8A1 NAMPT GAP43 STAT3 EDN1 WNT3A IRAK1 NLRP3 CMA1 TNFRSF1A CALB2
CXCL11 DSP NFATC1 TRPV1 CXCR3 CKS2 SERPINE1 POLDIP3 MSX1 GPX1 CD40 CYP1A1 KRT2 TMEM54 RNASE7 BMPR1A EXOC3 ITGB8 CCR6 EXOC2 EMD NLRP2 SOX9 TIA1 TGM2
GPX5 CST3 SPTA1 GPX4 SELE CLPB CALB1 CARD17P ITGB2 PHEX TBX1 CCN1 BAG6 HEXB IFNGR2 DNAJC3 HMGN2 LRRTM3 UTP3 JAG1 ITGB7 BIRC3 CLDN7 IL18 PADI4
TLR1 OCLN AGER HRAS UNC50 OGN KRT7 FGFR1 FOSL1 GET4 F2RL1 MOAP1 SLC16A8 ITGAL MRC2 ITGA2B IL23A TF TLR5 RPS27L ESR2 CXCR1 MMP11 HLA-C B3GAT1
ACAP3 MEPE ATP6V0A1 AIM2 COL7A1 HTRA1 SMAD3 PRTN3 AGA CD58 SAMD8 CALCR JAK1 ITGA4 BPIFA2 RIGI SCRG1 ITGAV NF1 SPAG11A BCL2 CDKN2A SMAD7 FLNB CDYL
TGFBR2 CABIN1 TGFBI SPG7 FGFR1OP2 IL13 CACNA2D1 CD40LG BAD MAP2K3 PELP1 MMP15 CLDN1 APEH CCR1 RPAIN DPP4 NELL1 NUMB ALK COL14A1 KLF10 CYP1B1 HAS3 SH3BP5
SPAG11B BDNF CTSD VEGFC ITGAM MIR19A CYP26B1 IGHG1 MBD1 HRK ONECUT3 PTGDS PCSK9 ANKK1 PNMA1 KIF5B HGFAC MET BDKRB2 PPIG AHSG IDO1 CEACAM7 NFKBID ODAM
SEMA6B MAP1LC3A TNFSF14 UBE2M CIP2A SASH1 ZNF185 CHD3 MMD2 VEGFB IL6R RETN SEMA3D PLXNC1 ADIPOR1 SLC4A9 KRT3 CLDN4 TREM1 BIRC2 A2M CSHL1 TGM1 TICAM2 CSTA
IRAK3 ACKR5 PTPN11 ATP13A1 HEXD DNAJC5 PAXBP1 TFF3 SLC25A3 PSPH DPM1 DLX3 NCOA1 SOCS6 MMP26 GLDN IL19 PRG2 GJB5 NME3 NME4 TGM3 NAT10 MYL6 FBXO8
OSMR PRPF3 SEMA5A FCAR ITGB5 ERCC6 ANKH NRG2 HSP90AA1 DSC1 EEA1 SPOCK3 PELI1 CROT BCLAF1 FAT1 CA6 BCAN TINAG CST1 DUSP4 LRRTM1 KIF23 TDRD6 HAS2
ADM LDB2 KLK4 C5AR1 LY86 ADAMTS18 CST2 CD14 CLPP BIRC5 EGR3 CTSE RPS27 FGF23 IL17RE ERP29 TLR10 LCN2 TNFRSF11A S1PR1 BMP8A YJU2B HEY1 BEND5 LHX8
DIABLO IL17RD SLC4A2 KLKB1 SERTAD1 CRABP1 TLR3 IL13RA1 ARHGDIA NAT8 IL34 SEC14L2 HSPA6 EGFL6 LAMC2 MIRLET7B MOCS2 DOCK3 FGF17 PTPN2 TECR DKK2 CALCB BHLHE22 NEIL3
TNKS MAB21L2 BCAM DMP1 ASIC2 SHOC2 CD1A MMP25 IRF3 ITPKA COPB1 HTN3 TNFRSF1B MAPK6 CXCR6 MDM2 HRH1 AZU1 SRPX2 BOP1 BRINP3 NTF4 IGF1R MTX3 SPAG7
SLC71A1 DPF2 EFEMP2 OPRPN LAP3 BMP8B RAB17 GRK1 DICER1 ST7 S100A12 PSAT1 TANC2 FGFR4 SFRP1 PDGFRB NFIC NME2 IGF2BP3 CCL23 PTPRC SPTBN1 KHDRBS3 S100A2 ERC2
PCDH9 KRT33A GDF2 DNM2 NFKBIE CEACAM5 ADGRB1 PTGIR CD22 BCL2L11 IKBKE SYCN CD274 FCGR2A GPX3 TCIRG1 MED12 BMP5 PVALB TNXA TNXB HLX IL12A CXCL16 CDK4
NEK4 CD180 CRADD HECA CXCL2 PRSS12 SHKBP1 CLDN11 GADD45G TLE5 TP53BP2 LEP ASXL1 GRN CDNF SELL CHN2 SOX10
